Organism: Caenorhabditis elegans
Source: WormEnrichr library GO Cellular Component GeneRIF Predicted zscore
Set type: genes predicted for the term from their co-expression with genes already linked to it

Genes (200):
apc-1, asb-1, asps-1, atl-1, B0001.2, B0024.11, B0250.7, B0432.10, bath-11, bath-12, bath-13, bath-14, bath-21, bath-22, bath-3, bath-7, bmk-1, bmy-1, brap-2, btb-20, C08H9.16, C16A11.4, C16A11.5, C16C8.16, C17G10.1,
C17H12.2, C18H2.2, C23G10.7, C26E6.12, C27F2.7, C30G12.6, C46A5.6, C48B4.11, ccch-3, cct-5, cdc-5L, cdc-7, cdk-11.1, cif-1, cyp-31A3, daf-41, dars-2, dcr-1, ddb-1, ddx-19, dis-3, dkc-1, dpt-1, drh-3, dro-1,
duo-1, duo-3, ego-1, eif-3.G, elpc-1, erl-1, exos-3, F02E9.7, F07F6.7, F13G3.6, F13H8.2, F42A9.6, F52C6.3, F53F4.11, F54D10.4, F55A3.2, F55A3.7, F55F8.2, F55H2.7, F56D1.1, F56D2.2, F57C9.4, F59A3.2, fask-1, fbxa-114,
fbxa-117, fbxa-118, fbxa-122, fbxa-193, fbxa-197, fbxa-198, fbxa-203, fbxa-206, fbxa-207, fbxa-211, fbxa-212, fbxc-43, got-2.1, gro-1, gtf-2H3, H04D03.2, heri-1, him-1, him-3, hpo-12, hpr-17, hrde-4, hsp-75, htp-3, iff-1,
ima-1, isy-1, K05C4.4, K05C4.5, K06B9.4, K07F5.14, K10C3.5, K11H3.4, K11H3.8, K12H4.3, krr-1, lars-1, let-716, lpd-7, M01F1.8, M162.9, mars-1, mes-3, met-2, mlst-8, mog-7, mre-11, msh-2, msh-5, msh-6,
mtrf-1L, mut-14, mut-7, nefr-1, nol-16, nol-58, nrde-1, nud-1, ocrl-1, orc-4, parg-1, parn-1, pas-2, pas-5, paxt-1, pgl-2, polq-1, pot-1, prde-1, prg-2, puf-12, R10H10.7, R119.1, R11A8.1, R74.7,
rad-50, rde-1, rmh-1, rpap-2, rpb-3, rpl-11.1, rpoa-2, rrf-3, rtel-1, sart-3, secs-1, smc-4, smc-5, smc-6, snpc-4, stl-1, T09B4.2, T14B4.1, T23E1.2, T25G3.3, T26A5.2, tbcd-1, teg-4, toe-1, tpp-2,
trd-1, trmt-6, ubh-4, vars-1, vps-8, W06A11.4, wrn-1, xpa-1, Y102A5C.35, Y119C1A.1, Y32B12B.2, Y37H2A.18, Y43H11AL.1, Y53C10A.1, Y57A10A.3, Y57A10A.4, Y71H2B.11, ythc-2, zim-3, ZK1127.5, ZK1248.11, ZK287.7, ZK686.2, ZK973.1, ztf-1

Gene set: small ribosomal subunit (GO:0015935)
